Gene set: PMC5189935-pmed.1002201.s013.xlsx-HR HER2- Amplification-1Q21 3 1 ERBB2
Species: Homo sapiens
Database: Enrichr library Rummagene kinases
Study: PMC5189935
Set type: gene sets mined from supplementary tables of open-access papers
Resource: https://rummagene.com/

Genes (27):
- CRCT1 (cysteine rich C-terminal 1)
- CRNN (cornulin)
- IVL (involucrin)
- KPRP (keratinocyte proline rich protein)
- LCE1B (late cornified envelope 1B)
- LCE1C (late cornified envelope 1C)
- LCE1E (late cornified envelope 1E)
- LCE1F (late cornified envelope 1F)
- LCE3A (late cornified envelope 3A)
- LCE3B (late cornified envelope 3B)
- LCE3C (late cornified envelope 3C)
- LCE3D (late cornified envelope 3D)
- LCE3E (late cornified envelope 3E)
- LCE6A (late cornified envelope 6A)
- LELP1 (late cornified envelope like proline rich 1)
- PRR9 (proline rich 9)
- SMCP (sperm mitochondria associated cysteine rich protein)
- SPRR1A (small proline rich protein 1A)
- SPRR1B (small proline rich protein 1B)
- SPRR2A (small proline rich protein 2A)
- SPRR2B (small proline rich protein 2B)
- SPRR2D (small proline rich protein 2D)
- SPRR2E (small proline rich protein 2E)
- SPRR2F (small proline rich protein 2F)
- SPRR2G (small proline rich protein 2G)
- SPRR3 (small proline rich protein 3)
- SPRR4 (small proline rich protein 4)
